PD232786
Homo sapiens, Probes & Drugs

Targets (5):
- MCOLN3 (mucolipin TRP cation channel 3): cellular pActivity 5.58
- AMPC: biochemical pActivity 5.1
- NPSR1 (neuropeptide S receptor 1): biochemical pActivity 4.9
- KMT2A (lysine methyltransferase 2A): biochemical pActivity 5.1
- MEN1 (menin 1): biochemical pActivity 5.1
